# pericardium

Organism: Homo sapiens
Source: Harmonizome dataset TISSUES Text-mining Tissue Protein Expression Evidence Scores
Set type: tissue
Association: protein-tissue associations from automated text-mining of biomedical literature
Measurement: association by text-mining

1: The conical sac of serous membrane that encloses the heart and the roots of the great blood vessels of vertebrates. 2: A cavity or space that contains the heart of an invertebrate and in arthropods is a part of the hemocoel. (BRENDA Tissue and Enzyme Source Ontology, BTO_0000717)

Genes (292):
PMM2, CRP, ADA, TBX18, NPPA, MSLN, KNG1, POPDC2, PTCH1, CALB2, TNNI3, SMUG1, ALB, AHR, PRG4, F8, WNT8A, LRRC10, ABLIM3, PLAT, NPS, TBX20, EDN1, IFT38, CDKL1,
ENO2, SACK1H, PWP1, ACE, SERPINC1, SEMA4B, ANKRD11, SEPTIN7P2, CEP104, NOTCH1, BBS7, KCTD13, TNNT2, CD34, KRT5, GATA4, KCTD10, FGF2, ISL1, NKX2-6, KCNJ13, ARL6IP1, INA, WT1, MAPK15,
ASB14, TBX1, F3, MB, CD79A, TBX5, MMP9, PIK3C2A, PPM1E, TRIM37, UPK3B, F7, RHPN2, PHLDA3, FRY, SLC35B2, MYO1E, TANC1, SDR9C7, NUMB, REN, ABLIM1, ADO, IFT88, ARL6,
PRB3, SS18, BEGAIN, EDNRA, MNX1, MMP2, PTGER4, TBCD, HBA2, CNN2, VEGFA, CCBE1, PCSK7, TCF21, HBA1, NPHS1, DNAJA2, ACADVL, KIRREL1, LEFTY2, CD4, AFP, IL6, WNT2, JPH4,
SLC2A1, FTL, ADGRV1, WDFY2, PAX2, CYP1B1, UBA52, OSR1, NPPB, FTH1, PRAMEF6, CD68, AMBRA1, KLHL27, PES1, GEN1, PLG, F2, TSR1, ZNF135, COL6A1, SHH, ROBO2, TEF, RGR,
MEFV, FAM131C, ALPG, ALPL, SLC35E2B, ALPP, SPNS2, BMP4, DERA, HSD17B7, PAX5, NDUFB9, INS, TNFRSF1B, CYREN, FN1, TRIB2, SYPL1, PTPRN2, RAP2A, THBD, RETN, CHD3, AJUBA, GDF1,
LYZ, PER1, CELA2A, MEF2C, FLT4, EIF4A2, AURKAIP1, TAC1, DNM3, MMP23B, FUT2, SMYD3, CD5, FMN2, ARF5, MPIG6B, KIF3B, PDLIM1, NPHS2, VWF, ARNT, RBPJ, NUTF2, PCNA, MTUS1,
SYP, KIRREL2, CALCA, SELENOF, CD99, TGFB1, NKX2-5, BCHE, PDSS1, TSPO, USO1, FLT1, THBS3, PHGDH, PDPN, GLB1, HAND2, CILK1, HTR3A, TRAPPC9, RAET1E, HLX, C4A, TUBE1, AFF2,
SEMA5A, GABRD, FGF7, NF1, TNF, TPSG1, POMC, FOXRED1, TAFAZZIN, BCL6, CD19, BMP2, DNAH8, NRP1, MYO1C, TTR, TP53, SLC19A2, PPOX, PPIG, KRT20, WTIP, RFX5, EDN3, RERE,
PTH1R, MATK, CYP1A1, TBCE, CD164, PTPRC, ARHGAP32, CIRBP, GIN1, SLC43A2, CLCN6, CORO1A, PITX2, PER3, CMA1, SHD, LBX1, MMP8, NALF2, IL1B, HES2, ARRB1, TBP, SEPTIN2, ELSPBP1,
LTBP2, MMEL1, SIX6, AMT, CDH2, GCM2, SPP1, PPT1, PERP, PDE9A, GOT2, BACE2, TNC, MPI, OPN3, PDZK1IP1, LST1, ESM1, MYL3, ADM, CSPG5, ITLN1, HRH4, COL18A1, ANPEP,
NDUFS4, GOT1, NONO, HMGB1, SERPINA2, TREM1, TJP2, MGAM, CDH1, TPT1, MME, IL22, TERT, LBP, CTSD, CD86, PPIA
